molecular condensate scaffold activity
Candida parapsilosis CDC317, Gene Ontology annotations

Binding and bringing together two or more macromolecules in contact, permitting those molecules to organize as a molecular condensate.

Identifier: GO:0140693
Synonyms: phase separation nucleation activity; phase separation nucleator activity
Parent terms: is a protein-macromolecule adaptor activity
Aspect: molecular function
Evidence codes: IEA electronic annotation

Genes annotated directly (1):
- EDC3 (Edc3p): enables, IEA
